# Gluconeogenesis from L-Malic Acid

Organism: Rattus norvegicus
Source: PathWhiz, Enrichment Map gene sets
Note: members projected from human orthologs

Genes (1):
Mdh1

Identifier: PW002518
